Disease: Kleine-Levin syndrome
Species: Homo sapiens
Database: Orphanet rare diseases and associated genes
Description: Kleine-Levin syndrome (KLS) is a rare neurological disorder of unknown origin characterised by relapsing-remitting episodes of hypersomnia in association with cognitive and behavioural disturbances.
Identifier: ORPHA:33543
Parent terms: is a Rare sleep disorder

Associated genes (1):
- TRANK1 (tetratricopeptide repeat and ankyrin repeat containing 1): major susceptibility factor, PMID:33737391
